Compound: PD232468
Species: Homo sapiens
Database: Probes & Drugs

Targets (6):
- TGR: biochemical pActivity 4.35
- MAPK1 (mitogen-activated protein kinase 1): biochemical pActivity 5.7
- MAPT (microtubule associated protein tau): biochemical pActivity 4.55
- ALDH1A1 (aldehyde dehydrogenase 1 family member A1): biochemical pActivity 6.35
- FFP: biochemical pActivity 4.7
- HPGD (15-hydroxyprostaglandin dehydrogenase): biochemical pActivity 4.5
